testis hypoplasia
Rattus norvegicus, Rat Genome Database, Mammalian Phenotype annotations

decrease in the number of normal cells in normal arrangement in the testis, typically resulting in decreased size

Identifier: MP:0001940
Synonyms: hypoplastic testes; testes hypoplasia; testicle hypoplasia; testicular hypoplasia
Parent terms: is a small testis

Genes whose perturbation gives this phenotype (1):
- Bckdk (branched chain ketoacid dehydrogenase kinase): PMID:27472223
